Organism: Xenopus tropicalis
Source: Alliance of Genome Resources disease annotations
Evidence codes: IEA electronic annotation

Associated genes (30):
- azgp1 (provisional) (alpha-2-glycoprotein 1, zinc-binding (provisional)): implicated via orthology, IEA based on HFE (Hsa)
- hspd1 (heat shock protein family D (Hsp60) member 1): marker via orthology, IEA based on HSPD1 (Hsa)
- il10 (interleukin 10): implicated via orthology, IEA based on IL10 (Hsa)
- LOC100490728 (major histocompatibility complex class I-related gene protein-like): implicated via orthology, IEA based on HFE (Hsa)
- mhc1-uaa (major histocompatibility complex, class I, UA alpha chain): implicated via orthology, IEA based on HFE (Hsa)
- mhc1-uba1.2 (major histocompatibility complex, class 1, UB alpha chain, subfamily 1, member 2): implicated via orthology, IEA based on HFE (Hsa)
- mhc1-uba12 (major histocompatibility complex, class 1, UB alpha chain, subfamily 12): implicated via orthology, IEA based on HFE (Hsa)
- mhc1-uba13 (major histocompatibility complex, class 1, UB alpha chain, subfamily 13, member 1): implicated via orthology, IEA based on HFE (Hsa)
- mhc1-uba13.2 (major histocompatibility complex, class 1, UB alpha chain, subfamily 13, member 2): implicated via orthology, IEA based on HFE (Hsa)
- mhc1-uba13.3 (major histocompatibility complex, class 1, UB alpha chain, subfamily 13, member 3): implicated via orthology, IEA based on HFE (Hsa)
- mhc1-uba13.4 (major histocompatibility complex, class 1, UB alpha chain, subfamily 13, member 4): implicated via orthology, IEA based on HFE (Hsa)
- mhc1-uba14 (major histocompatibility complex, class 1, UB alpha chain, subfamily 14): implicated via orthology, IEA based on HFE (Hsa)
- mhc1-uba15 (major histocompatibility complex, class 1, UB alpha chain, subfamily 15): implicated via orthology, IEA based on HFE (Hsa)
- mhc1-uba16 (major histocompatibility complex, class 1, UB alpha chain, subfamily 16, member 1): implicated via orthology, IEA based on HFE (Hsa)
- mhc1-uba16.2 (major histocompatibility complex, class 1, UB alpha chain, subfamily 16 member 2): implicated via orthology, IEA based on HFE (Hsa)
- mhc1-uba16.3 (major histocompatibility complex, class 1, UB alpha chain, subfamily 16, member 3): implicated via orthology, IEA based on HFE (Hsa)
- mhc1-uba2.2 (major histocompatibility complex, class 1, UB alpha chain, subfamily 2, member 2): implicated via orthology, IEA based on HFE (Hsa)
- mhc1-uba4 (major histocompatibility complex, class 1, UB alpha chain, subfamily 4): implicated via orthology, IEA based on HFE (Hsa)
- mhc1-uba5 (major histocompatibility complex, class 1, UB alpha chain, subfamily 5): implicated via orthology, IEA based on HFE (Hsa)
- mhc1-uba6 (major histocompatibility complex, class 1, UB alpha chain, subfamily 6, member 1): implicated via orthology, IEA based on HFE (Hsa)
- mhc1-uba7.2 (major histocompatibility complex, class 1, UB alpha chain, subfamily 7, member 2): implicated via orthology, IEA based on HFE (Hsa)
- mhc1-uba7.3 (major histocompatibility complex, class 1, UB alpha chain, subfamily 7, member 3): implicated via orthology, IEA based on HFE (Hsa)
- mhc1-uba7.4 (major histocompatibility complex, class 1, UB alpha chain, subfamily 7, member 4): implicated via orthology, IEA based on HFE (Hsa)
- mhc1-uba7.5 (major histocompatibility complex, class 1, UB alpha chain, subfamily 7, member 5): implicated via orthology, IEA based on HFE (Hsa)
- mhc1-uba7.6 (major histocompatibility complex, class 1, UB alpha chain, subfamily 7, member 6): implicated via orthology, IEA based on HFE (Hsa)
- mhc1-uca (major histocompatibility complex, class 1, UC alpha chain): implicated via orthology, IEA based on HFE (Hsa)
- mhc1-uda (major histocompatibility complex, class 1, UD alpha chain): implicated via orthology, IEA based on HFE (Hsa)
- mr1l (major histocompatibility complex, class I-related like): implicated via orthology, IEA based on HFE (Hsa)
- mthfr (methylenetetrahydrofolate reductase (NAD(P)H)): implicated via orthology, IEA based on MTHFR (Hsa)
- tgfb1 (transforming growth factor beta 1): implicated via orthology, IEA based on TGFB1 (Hsa)

Disease: aphthous stomatitis
A stomatitis characterized by the repeated formation of benign and non-contagious mouth ulcers.
Identifier: DOID:9663
Synonyms: aphtha; Aphthae; Aphthous Ulcer; aphthous ulceration; Aphthous Ulcers; Canker Sore
Parent terms: is a stomatitis
